GRXCR2 (Homo sapiens): relations recorded in curated interaction databases

GRXCR2 interacts with PRKN (BioGRID) [PMID 35256949].